Organism: Bos taurus
Source: Gene Ontology annotations
Aspect: molecular function
Evidence codes: IEA electronic annotation

Genes annotated directly (1):
- ALB (albumin): enables, IEA

Further genes annotated to more specific terms (20):
CLDN9 CD4 MYH9 LRP4 NECTIN1 VLDLR ILF3 CLEC4G XPR1 ACE2 SLC7A1 CLDN1 CLEC5A DAG1 CLDN6 LRP1 HYAL2 TYRO3 GPR15 SLC20A2

GO term: exogenous protein binding
Binding to a protein or protein complex from a different species, for example a pathogen molecule binding to a host protein.
Identifier: GO:0140272
Parent terms: is a protein binding
Child terms with annotated genes: virus receptor activity (20); virus coreceptor activity (1)
